Disease: autosomal dominant hypocalcemia 1
Species: Danio rerio
Database: Alliance of Genome Resources disease annotations
Description: An autosomal dominant hypocalcemia disease that has material basis in heterozygous mutation in the calcium sensing receptor gene (CASR) on chromosome 3q21.
Identifier: DOID:0090107
Synonyms: familial hypocalcemia; hypercalciuric hypocalcemia; Hypercalciuric Hypocalcemia, Familial; HYPOC1; hypoparathyroidism, autosomal dominant
Parent terms: is a autosomal dominant hypocalcemia; is a hypoparathyroidism; is a Hypercalciuria
Evidence codes: IEA electronic annotation

Associated genes (1):
- casr (calcium sensing receptor): implicated via orthology, IEA based on CASR (Hsa); IEA based on Casr (Mmu)
